Organism: Homo sapiens
Source: Rat Genome Database disease ontology annotations
Evidence codes: IAGP association of genotype and phenotype

Genes annotated directly (1):
- CACNA1G (calcium voltage-gated channel subunit alpha1 G): IAGP from ClinVar; IAGP from OMIM; IAGP from ClinVar PMID:25741868; 1 more

Disease: Spinocerebellar Ataxia 42, Early-Onset, Severe, with Neurodevelopmental Deficits
Identifier: DOID:9009231
Synonyms: early-onset severe spinocerebellar ataxia-42 with neurodevelopmental deficits; SCA42ND
Parent terms: is a autosomal dominant cerebellar ataxia
